Organism: Homo sapiens
Source: Enrichr library PFOCR Pathways 2023
Set type: genes read from a pathway figure of a published paper
Resource: https://pfocr.wikipathways.org/

Genes (29):
- AIF1 (allograft inflammatory factor 1)
- ALOX5 (arachidonate 5-lipoxygenase)
- APP (amyloid beta precursor protein)
- CCNB1 (cyclin B1)
- CCNB1-PS
- CDKN1A (cyclin dependent kinase inhibitor 1A)
- CEP55 (centrosomal protein 55)
- CUX1 (cut like homeobox 1)
- CYBB (cytochrome b-245 beta chain)
- DACH1 (dachshund family transcription factor 1)
- GADD45A (growth arrest and DNA damage inducible alpha)
- GM2A (ganglioside GM2 activator)
- HSPA1A (heat shock protein family A (Hsp70) member 1A)
- HSPA1B (heat shock protein family A (Hsp70) member 1B)
- KLF3 (KLF transcription factor 3)
- KLF6 (KLF transcription factor 6)
- KLF7 (KLF transcription factor 7)
- LGALS1 (galectin 1)
- LGALS7 (galectin 7)
- LPP (LIM domain containing preferred translocation partner in lipoma)
- MEIS1 (Meis homeobox 1)
- NAB1 (NGFI-A binding protein 1)
- NAB2 (NGFI-A binding protein 2)
- NUP210 (nucleoporin 210)
- PRKCH (protein kinase C eta)
- PSAP (prosaposin)
- RNF144B (ring finger protein 144B)
- SORT1 (sortilin 1)
- SPTB (spectrin beta, erythrocytic)

Gene set: PMC3423785 F2
Study: PMC3423785
